Organism: Arabidopsis thaliana
Source: Gene Ontology annotations
Aspect: biological process
Evidence codes: IMP mutant phenotype

Genes annotated directly (4):
- AT14A (transmembrane protein, putative (DUF677)): acts upstream of or within, IMP PMID:22456678
- AT1G19900 (glyoxal oxidase-related protein): acts upstream of or within, IMP PMID:30852555
- EPC1 (Nucleotide-diphospho-sugar transferases superfamily protein): acts upstream of or within, IMP PMID:16045474
- SCAR2 (SCAR homolog 2): acts upstream of or within, IMP PMID:15659634

Further genes annotated to more specific terms (2):
POP2, REN1

GO term: cell-cell adhesion
The attachment of one cell to another cell via adhesion molecules.
Identifier: GO:0098609
Parent terms: is a cell adhesion
Child terms with annotated genes: pollen tube adhesion (2)
